Phenotype: resistance to chemicals: decreased (mono(2-ethylhexyl) phthalate) (part 1 of 2)
Species: Saccharomyces cerevisiae S288C
Database: Saccharomyces Genome Database phenotype annotations
Parent terms: is a resistance to chemicals: decreased

Genes whose perturbation gives this phenotype (292):
- ABZ1: null, homozygous diploid, competitive growth, MEHP sensitive with fitness coefficient (logFC) < 0.5 and P-value < 0.05 PMID:31029968
- ACB1: null, homozygous diploid, systematic mutation set, MEHP sensitive; intracellular MEHP concentration is >70% lower than wt when grown in 0.4 mM MEHP PMID:29783050
- ACK1: null, homozygous diploid, competitive growth, MEHP sensitive with fitness coefficient (logFC) < 0.5 and P-value < 0.05 PMID:31029968
- ADH2: null, homozygous diploid, competitive growth, MEHP sensitive with fitness coefficient (logFC) < 0.5 and P-value < 0.05 PMID:31029968
- ADK1: null, homozygous diploid, systematic mutation set, MEHP sensitive; intracellular MEHP concentration is >1.8 to <5 times higher than wt when grown in 0. PMID:29783050
- AIM26: null, homozygous diploid, systematic mutation set, MEHP sensitive; intracellular MEHP concentration is >1.8 to <5 times higher than wt when grown in 0. PMID:29783050; null, homozygous diploid, competitive growth, MEHP sensitive with fitness coefficient (logFC) < 0.5 and P-value < 0.05 PMID:31029968
- AIM45: null, homozygous diploid, competitive growth, MEHP sensitive with fitness coefficient (logFC) < 0.5 and P-value < 0.05 PMID:31029968
- AKR1: null, homozygous diploid, systematic mutation set, MEHP sensitive; intracellular MEHP concentration is >1.8 to <5 times higher than wt when grown in 0. PMID:29783050
- ALG8: null, homozygous diploid, competitive growth, MEHP sensitive with fitness coefficient (logFC) < 0.5 and P-value < 0.05 PMID:31029968
- ALK1: null, homozygous diploid, competitive growth, MEHP sensitive with fitness coefficient (logFC) < 0.5 and P-value < 0.05 PMID:31029968
- ANP1: null, homozygous diploid, systematic mutation set, MEHP sensitive; intracellular MEHP concentration is >1.8 to <5 times higher than wt when grown in 0. PMID:29783050
- ANY1: null, homozygous diploid, competitive growth, MEHP sensitive with fitness coefficient (logFC) < 0.5 and P-value < 0.05 PMID:31029968
- APL5: null, homozygous diploid, competitive growth, MEHP sensitive with fitness coefficient (logFC) < 0.5 and P-value < 0.05 PMID:31029968
- APQ13: null, homozygous diploid, systematic mutation set, MEHP sensitive; intracellular MEHP concentration is >1.8 to <5 times higher than wt when grown in 0. PMID:29783050
- APS3: null, homozygous diploid, competitive growth, MEHP sensitive with fitness coefficient (logFC) < 0.5 and P-value < 0.05 PMID:31029968
- ARG82 (inositol polyphosphate multikinase): null, homozygous diploid, systematic mutation set, MEHP sensitive; intracellular MEHP concentration is >1.8 to <5 times higher than wt when grown in 0. PMID:29783050
- ARO1: null, homozygous diploid, systematic mutation set, MEHP sensitive; intracellular MEHP concentration is >1.8, to <5 times higher than wt when grown in 0 PMID:29783050
- ARO2: null, homozygous diploid, rescued by the addition of 4 mM tryptophan PMID:31029968; null, homozygous diploid, competitive growth, MEHP sensitive with fitness coefficient (logFC) < 0.5 and P-value < 0.05 PMID:31029968
- ARO7: null, homozygous diploid, systematic mutation set, MEHP sensitive PMID:29783050
- ASI1 (putative ubiquitin-protein ligase ASI1): null, homozygous diploid, competitive growth, MEHP sensitive with fitness coefficient (logFC) < 0.5 and P-value < 0.05 PMID:31029968
- ATG22: null, homozygous diploid, competitive growth, MEHP sensitive with fitness coefficient (logFC) < 0.5 and P-value < 0.05 PMID:31029968
- ATG26: null, homozygous diploid, competitive growth, MEHP sensitive with fitness coefficient (logFC) < 0.5 and P-value < 0.05 PMID:31029968
- BCK1: null, homozygous diploid, competitive growth, MEHP sensitive with fitness coefficient (logFC) < 0.5 and P-value < 0.05 PMID:31029968
- BFA1: null, homozygous diploid, competitive growth, MEHP sensitive with fitness coefficient (logFC) < 0.5 and P-value < 0.05 PMID:31029968
- BLS1: null, homozygous diploid, competitive growth, MEHP sensitive with fitness coefficient (logFC) < 0.5 and P-value < 0.05 PMID:31029968
- BNI4: null, homozygous diploid, competitive growth, MEHP sensitive with fitness coefficient (logFC) < 0.5 and P-value < 0.05 PMID:31029968
- BOP2: null, homozygous diploid, competitive growth, MEHP sensitive with fitness coefficient (logFC) < 0.5 and P-value < 0.05 PMID:31029968
- BRP1 (Brp1p): null, homozygous diploid, systematic mutation set, MEHP sensitive; intracellular MEHP concentration is >5 to <10 times higher than wt when grown in 0.4 PMID:29783050; null, homozygous diploid, competitive growth, MEHP sensitive with fitness coefficient (logFC) < 0.5 and P-value < 0.05 PMID:31029968
- BRR1 (Brr1p): null, homozygous diploid, competitive growth, MEHP sensitive with fitness coefficient (logFC) < 0.5 and P-value < 0.05 PMID:31029968
- BUD17: null, homozygous diploid, competitive growth, MEHP sensitive with fitness coefficient (logFC) < 0.5 and P-value < 0.05 PMID:31029968
- BUD8: null, homozygous diploid, competitive growth, MEHP sensitive with fitness coefficient (logFC) < 0.5 and P-value < 0.05 PMID:31029968
- BZZ1: null, homozygous diploid, competitive growth, MEHP sensitive with fitness coefficient (logFC) < 0.5 and P-value < 0.05 PMID:31029968
- CAP2: null, homozygous diploid, competitive growth, MEHP sensitive with fitness coefficient (logFC) < 0.5 and P-value < 0.05 PMID:31029968
- CHC1: null, homozygous diploid, systematic mutation set, MEHP sensitive; intracellular MEHP concentration is >1.8 to <5 times higher than wt when grown in 0. PMID:29783050
- CHS5 (Chs5p): null, homozygous diploid, systematic mutation set, MEHP sensitive; intracellular MEHP concentration is 10 times higher than wt when grown in 0.4 mM MEH PMID:29783050
- CKB2: null, homozygous diploid, competitive growth, MEHP sensitive with fitness coefficient (logFC) < 0.5 and P-value < 0.05 PMID:31029968
- CLC1: null, homozygous diploid, systematic mutation set, MEHP sensitive PMID:29783050; null, homozygous diploid, competitive growth, MEHP sensitive with fitness coefficient (logFC) < 0.5 and P-value < 0.05 PMID:31029968
- CLN3: null, homozygous diploid, competitive growth, MEHP sensitive with fitness coefficient (logFC) < 0.5 and P-value < 0.05 PMID:31029968
- CNE1 (calnexin): null, homozygous diploid, competitive growth, MEHP sensitive with fitness coefficient (logFC) < 0.5 and P-value < 0.05 PMID:31029968
- CNM67: null, homozygous diploid, systematic mutation set, MEHP sensitive PMID:29783050
- COA4: null, homozygous diploid, competitive growth, MEHP sensitive with fitness coefficient (logFC) < 0.5 and P-value < 0.05 PMID:31029968
- COG8: null, homozygous diploid, competitive growth, MEHP sensitive with fitness coefficient (logFC) < 0.5 and P-value < 0.05 PMID:31029968
- CPD1: null, homozygous diploid, competitive growth, MEHP sensitive with fitness coefficient (logFC) < 0.5 and P-value < 0.05 PMID:31029968
- CPR1: null, homozygous diploid, competitive growth, MEHP sensitive with fitness coefficient (logFC) < 0.5 and P-value < 0.05 PMID:31029968
- CPR3: null, homozygous diploid, competitive growth, MEHP sensitive with fitness coefficient (logFC) < 0.5 and P-value < 0.05 PMID:31029968
- CPR6: null, homozygous diploid, competitive growth, MEHP sensitive with fitness coefficient (logFC) < 0.5 and P-value < 0.05 PMID:31029968
- CSG2: null, homozygous diploid, systematic mutation set, MEHP sensitive; intracellular MEHP concentration is >1.8, to <5 times higher than wt when grown in 0 PMID:29783050
- CTK1: null, homozygous diploid, competitive growth, MEHP sensitive with fitness coefficient (logFC) < 0.5 and P-value < 0.05 PMID:31029968
- CTP1: null, homozygous diploid, competitive growth, MEHP sensitive with fitness coefficient (logFC) < 0.5 and P-value < 0.05 PMID:31029968
- CTR1: null, homozygous diploid, competitive growth, MEHP sensitive with fitness coefficient (logFC) < 0.5 and P-value < 0.05 PMID:31029968
- DAL82: null, homozygous diploid, competitive growth, MEHP sensitive with fitness coefficient (logFC) < 0.5 and P-value < 0.05 PMID:31029968
- DBF2: null, homozygous diploid, systematic mutation set, MEHP sensitive; intracellular MEHP concentration is is 20-60% lower than wt when grown in 0.4 mM MEH PMID:29783050
- DDC1: null, homozygous diploid, competitive growth, MEHP sensitive with fitness coefficient (logFC) < 0.5 and P-value < 0.05 PMID:31029968
- DEP1 (Rpd3L histone deacetylase complex subunit DEP1): null, homozygous diploid, systematic mutation set, MEHP sensitive; intracellular MEHP concentration is >1.8 to <5 times higher than wt when grown in 0. PMID:29783050
- DGR2 (Dgr2p): null, homozygous diploid, competitive growth, MEHP sensitive with fitness coefficient (logFC) < 0.5 and P-value < 0.05 PMID:31029968
- DIE2: null, homozygous diploid, competitive growth, MEHP sensitive with fitness coefficient (logFC) < 0.5 and P-value < 0.05 PMID:31029968
- ELF1: null, homozygous diploid, competitive growth, MEHP sensitive with fitness coefficient (logFC) < 0.5 and P-value < 0.05 PMID:31029968
- ELO2 (fatty acid elongase ELO2): null, homozygous diploid, systematic mutation set, MEHP sensitive; intracellular MEHP concentration is >70% lower than wt when grown in 0.4 mM MEHP PMID:29783050; null, homozygous diploid, rescued by the addition of 4 mM tryptophan PMID:31029968; null, homozygous diploid, competitive growth, MEHP sensitive with fitness coefficient (logFC) < 0.5 and P-value < 0.05 PMID:31029968
- ELO3: null, homozygous diploid, systematic mutation set, MEHP sensitive; intracellular MEHP concentration is >1.8 to <5 times higher than wt when grown at 0. PMID:29783050
- EPO1: null, homozygous diploid, competitive growth, MEHP sensitive with fitness coefficient (logFC) < 0.5 and P-value < 0.05 PMID:31029968
- ERG2: null, homozygous diploid, systematic mutation set, MEHP sensitive; intracellular MEHP concentration is >5 to <10 times higher than wt when grown in 0.4 PMID:29783050; null, homozygous diploid, 2.5-fold increased sensitivity relative to wt PMID:31029968
- ERG24: null, homozygous diploid, competitive growth, MEHP sensitive with fitness coefficient (logFC) < 0.5 and P-value < 0.05 PMID:31029968
- ERG3: null, homozygous diploid, systematic mutation set, MEHP sensitive; intracellular MEHP concentration is >1.8 to <5 times higher than wt when grown in 0. PMID:29783050; null, homozygous diploid, 1.6-fold increased sensitivity relative to wt PMID:31029968
- ERG4: null, homozygous diploid, systematic mutation set, MEHP sensitive; intracellular MEHP concentration is >1.8 to <5 times higher than wt when grown in 0. PMID:29783050; null, homozygous diploid, 3.0-fold increased sensitivity relative to wt PMID:31029968; null, homozygous diploid, competitive growth, MEHP sensitive with fitness coefficient (logFC) < 0.5 and P-value < 0.05 PMID:31029968
- ERG5 (C-22 sterol desaturase): null, homozygous diploid, systematic mutation set, MEHP sensitive; intracellular MEHP concentration is >5 to <10 times higher than wt when grown in 0.4 PMID:29783050; null, homozygous diploid, 1.6-fold increased sensitivity relative to wt PMID:31029968; null, homozygous diploid, competitive growth, MEHP sensitive with fitness coefficient (logFC) < 0.5 and P-value < 0.05 PMID:31029968
- ERG6: null, homozygous diploid, systematic mutation set, MEHP sensitive; intracellular MEHP concentration is >1.8 to <5 times higher than wt when grown in 0. PMID:29783050; null, homozygous diploid, 8-fold increased sensitivity relative to wt PMID:31029968; null, homozygous diploid, competitive growth, MEHP sensitive with fitness coefficient (logFC) < 0.5 and P-value < 0.05 PMID:31029968
- ERP6: null, homozygous diploid, competitive growth, MEHP sensitive with fitness coefficient (logFC) < 0.5 and P-value < 0.05 PMID:31029968
- FAP1: null, homozygous diploid, competitive growth, MEHP sensitive with fitness coefficient (logFC) < 0.5 and P-value < 0.05 PMID:31029968
- FKS1: null, homozygous diploid, competitive growth, MEHP sensitive with fitness coefficient (logFC) < 0.5 and P-value < 0.05 PMID:31029968
- FPT1: null, homozygous diploid, competitive growth, MEHP sensitive with fitness coefficient (logFC) < 0.5 and P-value < 0.05 PMID:31029968
- FRE7: null, homozygous diploid, competitive growth, MEHP sensitive with fitness coefficient (logFC) < 0.5 and P-value < 0.05 PMID:31029968
- FUS2: null, homozygous diploid, competitive growth, MEHP sensitive with fitness coefficient (logFC) < 0.5 and P-value < 0.05 PMID:31029968
- GAL4: null, homozygous diploid, competitive growth, MEHP sensitive with fitness coefficient (logFC) < 0.5 and P-value < 0.05 PMID:31029968
- GAS1: null, homozygous diploid, systematic mutation set, MEHP sensitive; intracellular MEHP concentration is >5 to <10 times higher than wt when grown in 0.4 PMID:29783050
- GCN20: null, homozygous diploid, competitive growth, MEHP sensitive with fitness coefficient (logFC) < 0.5 and P-value < 0.05 PMID:31029968
- GCN4: null, homozygous diploid, competitive growth, MEHP sensitive with fitness coefficient (logFC) < 0.5 and P-value < 0.05 PMID:31029968
- GEP4: null, homozygous diploid, systematic mutation set, MEHP sensitive; intracellular MEHP concentration is >1.8 to <5 times higher than wt when grown in 0. PMID:29783050
- GET1: null, homozygous diploid, competitive growth, MEHP sensitive with fitness coefficient (logFC) < 0.5 and P-value < 0.05 PMID:31029968
- GET2: null, homozygous diploid PMID:31029968; null, homozygous diploid, competitive growth, MEHP sensitive with fitness coefficient (logFC) < 0.5 and P-value < 0.05 PMID:31029968
- GIM4: null, homozygous diploid, competitive growth, MEHP sensitive with fitness coefficient (logFC) < 0.5 and P-value < 0.05 PMID:31029968
- GPC1: null, homozygous diploid, competitive growth, MEHP sensitive with fitness coefficient (logFC) < 0.5 and P-value < 0.05 PMID:31029968
- GTA1: null, homozygous diploid, competitive growth, MEHP sensitive with fitness coefficient (logFC) < 0.5 and P-value < 0.05 PMID:31029968
- GUP1: null, homozygous diploid, systematic mutation set, MEHP sensitive; intracellular MEHP concentration is 10 times higher than wt when grown in 0.4 mM MEH PMID:29783050; null, homozygous diploid, competitive growth, MEHP sensitive with fitness coefficient (logFC) < 0.5 and P-value < 0.05 PMID:31029968
- GYP1: null, homozygous diploid, competitive growth, MEHP sensitive with fitness coefficient (logFC) < 0.5 and P-value < 0.05 PMID:31029968
- HBS1: null, homozygous diploid, competitive growth, MEHP sensitive with fitness coefficient (logFC) < 0.5 and P-value < 0.05 PMID:31029968
- HFI1: null, homozygous diploid, competitive growth, MEHP sensitive with fitness coefficient (logFC) < 0.5 and P-value < 0.05 PMID:31029968
- HTZ1: null, homozygous diploid, competitive growth, MEHP sensitive with fitness coefficient (logFC) < 0.5 and P-value < 0.05 PMID:31029968
- HUR1: null, homozygous diploid, systematic mutation set, MEHP sensitive; intracellular MEHP concentration is is 20-60% lower than wt when grown in 0.4 mM MEH PMID:29783050
- HVG1: null, homozygous diploid, competitive growth, MEHP sensitive with fitness coefficient (logFC) < 0.5 and P-value < 0.05 PMID:31029968
- IOC4 (Ioc4p): null, homozygous diploid, competitive growth, MEHP sensitive with fitness coefficient (logFC) < 0.5 and P-value < 0.05 PMID:31029968
- IRA2: null, homozygous diploid, systematic mutation set, MEHP sensitive PMID:29783050
- IRC13: null, homozygous diploid, competitive growth, MEHP sensitive with fitness coefficient (logFC) < 0.5 and P-value < 0.05 PMID:31029968
- IRC14: null, homozygous diploid, competitive growth, MEHP sensitive with fitness coefficient (logFC) < 0.5 and P-value < 0.05 PMID:31029968
- IRC23: null, homozygous diploid, competitive growth, MEHP sensitive with fitness coefficient (logFC) < 0.5 and P-value < 0.05 PMID:31029968
- KEX1: null, homozygous diploid, systematic mutation set, MEHP sensitive PMID:29783050
- LAG1: null, homozygous diploid, competitive growth, MEHP sensitive with fitness coefficient (logFC) < 0.5 and P-value < 0.05 PMID:31029968
- LAS21: null, homozygous diploid, competitive growth, MEHP sensitive with fitness coefficient (logFC) < 0.5 and P-value < 0.05 PMID:31029968
- LEM3 (Lem3p): null, homozygous diploid, systematic mutation set, MEHP sensitive; intracellular MEHP concentration is >1.8 to <5 times higher than wt when grown in 0. PMID:29783050
- LSB1: null, homozygous diploid, competitive growth, MEHP sensitive with fitness coefficient (logFC) < 0.5 and P-value < 0.05 PMID:31029968
- MAY24: null, homozygous diploid, competitive growth, MEHP sensitive with fitness coefficient (logFC) < 0.5 and P-value < 0.05 PMID:31029968
- MDL1: null, homozygous diploid, competitive growth, MEHP sensitive with fitness coefficient (logFC) < 0.5 and P-value < 0.05 PMID:31029968
- MED1: null, homozygous diploid, competitive growth, MEHP sensitive with fitness coefficient (logFC) < 0.5 and P-value < 0.05 PMID:31029968
- MET10: null, homozygous diploid, competitive growth, MEHP sensitive with fitness coefficient (logFC) < 0.5 and P-value < 0.05 PMID:31029968
- MET14: null, homozygous diploid, competitive growth, MEHP sensitive with fitness coefficient (logFC) < 0.5 and P-value < 0.05 PMID:31029968
- MET8: null, homozygous diploid, competitive growth, MEHP sensitive with fitness coefficient (logFC) < 0.5 and P-value < 0.05 PMID:31029968
- MGA1: null, homozygous diploid, competitive growth, MEHP sensitive with fitness coefficient (logFC) < 0.5 and P-value < 0.05 PMID:31029968
- MGR2: null, homozygous diploid, competitive growth, MEHP sensitive with fitness coefficient (logFC) < 0.5 and P-value < 0.05 PMID:31029968
- MKK1: null, homozygous diploid, competitive growth, MEHP sensitive with fitness coefficient (logFC) < 0.5 and P-value < 0.05 PMID:31029968
- MLH1: null, homozygous diploid, competitive growth, MEHP sensitive with fitness coefficient (logFC) < 0.5 and P-value < 0.05 PMID:31029968
- MMS22: null, homozygous diploid, null mutant is sensitive to both diethyl phthalate (DEP) and mono-2-ethylhexyl phthalate (MEHP) PMID:35715465
- MNE1: null, homozygous diploid, competitive growth, MEHP sensitive with fitness coefficient (logFC) < 0.5 and P-value < 0.05 PMID:31029968
- MNL2: null, homozygous diploid, competitive growth, MEHP sensitive with fitness coefficient (logFC) < 0.5 and P-value < 0.05 PMID:31029968
- MNN11: null, homozygous diploid, systematic mutation set, MEHP sensitive PMID:29783050; null, homozygous diploid, competitive growth, MEHP sensitive with fitness coefficient (logFC) < 0.5 and P-value < 0.05 PMID:31029968
- MON2: null, homozygous diploid, competitive growth, MEHP sensitive with fitness coefficient (logFC) < 0.5 and P-value < 0.05 PMID:31029968
- MPC1: null, homozygous diploid, competitive growth, MEHP sensitive with fitness coefficient (logFC) < 0.5 and P-value < 0.05 PMID:31029968
- MRS4: null, homozygous diploid, systematic mutation set, MEHP sensitive PMID:29783050
- MRX15: null, homozygous diploid, competitive growth, MEHP sensitive with fitness coefficient (logFC) < 0.5 and P-value < 0.05 PMID:31029968
- MRX6: null, homozygous diploid, competitive growth, MEHP sensitive with fitness coefficient (logFC) < 0.5 and P-value < 0.05 PMID:31029968
- MRX7: null, homozygous diploid, competitive growth, MEHP sensitive with fitness coefficient (logFC) < 0.5 and P-value < 0.05 PMID:31029968
- NMA111: null, homozygous diploid, competitive growth, MEHP sensitive with fitness coefficient (logFC) < 0.5 and P-value < 0.05 PMID:31029968
- NUP60: null, homozygous diploid, competitive growth, MEHP sensitive with fitness coefficient (logFC) < 0.5 and P-value < 0.05 PMID:31029968
- OPI8: null, homozygous diploid, competitive growth, MEHP sensitive with fitness coefficient (logFC) < 0.5 and P-value < 0.05 PMID:31029968
- OPI9: null, homozygous diploid, systematic mutation set, MEHP sensitive; intracellular MEHP concentration is 10 times higher than wt when grown in 0.4 mM MEH PMID:29783050; null, homozygous diploid, competitive growth, MEHP sensitive with fitness coefficient (logFC) < 0.5 and P-value < 0.05 PMID:31029968
- ORA1: null, homozygous diploid, competitive growth, MEHP sensitive with fitness coefficient (logFC) < 0.5 and P-value < 0.05 PMID:31029968
- OSH2: null, homozygous diploid, competitive growth, MEHP sensitive with fitness coefficient (logFC) < 0.5 and P-value < 0.05 PMID:31029968
- OSM1: null, homozygous diploid, competitive growth, MEHP sensitive with fitness coefficient (logFC) < 0.5 and P-value < 0.05 PMID:31029968
- OXR1: null, homozygous diploid, competitive growth, MEHP sensitive with fitness coefficient (logFC) < 0.5 and P-value < 0.05 PMID:31029968
- PAC1: null, homozygous diploid, systematic mutation set, MEHP sensitive PMID:29783050
- PAU13: null, homozygous diploid, competitive growth, MEHP sensitive with fitness coefficient (logFC) < 0.5 and P-value < 0.05 PMID:31029968
- PDA1: null, homozygous diploid, competitive growth, MEHP sensitive with fitness coefficient (logFC) < 0.5 and P-value < 0.05 PMID:31029968
- PDE2 (3',5'-cyclic-nucleotide phosphodiesterase PDE2): null, homozygous diploid, competitive growth, MEHP sensitive with fitness coefficient (logFC) < 0.5 and P-value < 0.05 PMID:31029968
- PDR5: null, homozygous diploid, competitive growth, MEHP sensitive with fitness coefficient (logFC) < 0.5 and P-value < 0.05 PMID:31029968
- PEP3: null, homozygous diploid, systematic mutation set, MEHP sensitive; intracellular MEHP concentration is >5 to <10 times higher than wt when grown in 0.4 PMID:29783050
- PEP8: null, homozygous diploid, systematic mutation set, MEHP sensitive PMID:29783050; null, homozygous diploid PMID:31029968; null, homozygous diploid, competitive growth, MEHP sensitive with fitness coefficient (logFC) < 0.5 and P-value < 0.05 PMID:31029968
- PER1 (Per1p): null, homozygous diploid, systematic mutation set, MEHP sensitive PMID:29783050
- PET117 (Pet117p): null, homozygous diploid, competitive growth, MEHP sensitive with fitness coefficient (logFC) < 0.5 and P-value < 0.05 PMID:31029968
- PET494: null, homozygous diploid, competitive growth, MEHP sensitive with fitness coefficient (logFC) < 0.5 and P-value < 0.05 PMID:31029968
- PGD1: null, homozygous diploid, competitive growth, MEHP sensitive with fitness coefficient (logFC) < 0.5 and P-value < 0.05 PMID:31029968
- PHO23: null, homozygous diploid, systematic mutation set, MEHP sensitive; intracellular MEHP concentration is is 20-60% lower than wt when grown in 0.4 mM MEH PMID:29783050
- PIL1: null, homozygous diploid, systematic mutation set, MEHP sensitive PMID:29783050
- PMR1: null, homozygous diploid, competitive growth, MEHP sensitive with fitness coefficient (logFC) < 0.5 and P-value < 0.05 PMID:31029968
- PMT2 (dolichyl-phosphate-mannose-protein mannosyltransferase PMT2): null, homozygous diploid, systematic mutation set, MEHP sensitive; intracellular MEHP concentration is >1.8 to <5 times higher than wt when grown in 0. PMID:29783050; null, homozygous diploid, competitive growth, MEHP sensitive with fitness coefficient (logFC) < 0.5 and P-value < 0.05 PMID:31029968
- POP2: null, homozygous diploid, systematic mutation set, MEHP sensitive; intracellular MEHP concentration is >70% lower than wt when grown in 0.4 mM MEHP PMID:29783050
- PSG1: null, homozygous diploid, systematic mutation set, MEHP sensitive; intracellular MEHP concentration is >1.8 to <5 times higher than wt when grown in 0. PMID:29783050; null, homozygous diploid, competitive growth, MEHP sensitive with fitness coefficient (logFC) < 0.5 and P-value < 0.05 PMID:31029968
- PTC1: null, homozygous diploid, systematic mutation set, MEHP sensitive; intracellular MEHP concentration is is 20-60% lower than wt when grown in 0.4 mM MEH PMID:29783050
- PTC6: null, homozygous diploid, competitive growth, MEHP sensitive with fitness coefficient (logFC) < 0.5 and P-value < 0.05 PMID:31029968
